# dopamine secretion

Organism: Mus musculus
Source: Gene Ontology annotations
Aspect: biological process
Evidence codes: IDA direct assay; IGI genetic interaction; IMP mutant phenotype; ISO sequence orthology

The regulated release of dopamine by a cell. Dopamine is a catecholamine and a precursor of adrenaline and noradrenaline. It acts as a neurotransmitter in the central nervous system but it is also produced peripherally and acts as a hormone.

Genes annotated directly (6):
- Xlr4a (X-linked lymphocyte-regulated 4A): acts upstream of or within, IGI with Xlr4b PMID:32113966
- Tgm2 (transglutaminase 2, C polypeptide): acts upstream of positive effect, ISO
- Kpna4 (karyopherin subunit alpha 4): acts upstream of positive effect, ISO
- Xlr4b (X-linked lymphocyte-regulated 4B): acts upstream of or within, IGI with Xlr4a PMID:32113966
- Comt (catechol-O-methyltransferase): acts upstream of or within, IMP PMID:12188925; IMP PMID:17881525; IDA PMID:24509724; IMP PMID:24639487; 1 more
- Gnat1 (G protein subunit alpha transducin 1): acts upstream of or within, IMP PMID:30799247

Further genes annotated to more specific terms (1):
- Slc18a2 (solute carrier family 18 (vesicular monoamine), member 2)

Identifier: GO:0014046
Parent terms: is a signal release; is a catecholamine secretion
Child terms with annotated genes: somato-dendritic dopamine secretion (1)
